# Myrf (myelin regulatory factor)

Organism: Mus musculus
Source: DoRothEA, low-confidence levels D and E
Confidence scale: A (highest, curated) to E (lowest, predicted from motifs or co-expression)

Confidence E, positive mode of regulation (276):
Akap19, Mnmip1, Cxadr, Rhof, Smim5, Tmem125, Arhgef26, Marcksl1, Carns1, Cldn18, Wwc1, Fxyd3, Nckap5, Tmem151a, Plekhh1, Arap2, Duox2, Usp43, Esyt3, Cldn1, Inava, Rab17, Myo15b, Dnajc22, Mras,
Gata6, Krt7, Agrn, Cdc42bpg, Prxl2b, Ap1g2, Rap1gap, Slc39a8, Itpr3, Gpm6a, Mroh1, Misp, Dock5, Sdcbp2, Smpdl3b, Plp1, Erbb2, Rflna, Nherf4, Hnf1b, Plekhg6, Inpp1, Ano9, Ano7, Nbeal2,
Heg1, Tmem98, Rasef, Kcnk1, Trim17, Plekhg3, F11r, Tmem132a, Mlc1, Cldn15, Ralgps2, Pogk, Nol4l, Slc28a3, Cdh3, Cd83, Pitpnm1, Frmd5, Slco1a5, B4galnt3, Ntng1, Lrp2, Rec8, Mapk15, Krt8,
Lmntd2, Ptprz1, Crb3, Robo3, Bnc1, Bcam, Ttll4, Tmem63a, Krt19, Snca, Nhsl3, Entpd6, Camk2n1, Dok4, Fmn2, Capn5, B3gnt3, Vwa7, St6galnac5, Elapor1, Slco1a6, Tmc4, Ugt8a, Gcnt1, Sema4d,
Slc7a4, Mmel1, Dgkd, Ngef, Cacna1d, Adgrb1, Fam110c, Ampd2, Card10, Pfkl, Nrg1, 2200002D01Rik, Plek2, Noxa1, Tgfa, Ca9, F2rl1, Klk11, Plpp2, Kcnab3, Tvp23a, Abca2, Eps8l1, Fa2h, Micall2,
Kndc1, Begain, Kcnk5, Msln, Eml4, Myh14, Spns2, Kank4, Ankdd1a, Cntn2, Chd3, Atp11a, Sack1g, Elmo3, Calb2, Dapk2, Ap1s3, Dok7, Cdh1, Pard6b, Cgn, Anxa8, Asphd1, Atp10b, Pllp,
Sh3gl3, Aspg, Spint1, Afdn, Tmprss3, Ptk6, Slco1a1, Cndp1, Drc11, BC016579, Cobl, Vsig2, B3gnt7, Mmp15, B4galnt4, Nphs1, Fbxo2, Ptprf, Gprin2, Espn, Bicdl1, Aplp1, Galnt6, Cyb5r2, Slc44a3,
Myo5b, Ripk4, Fam107b, Traf4, Rassf7, Tspan8, Cmtm4, Ezr, Ddr1, Rtkn, Ern1, Osbpl7, Ncam1, Prkcz, Syt4, Susd3, Chd7, Slc9a1, Mapk4, Dsp, Shh, Cav1, Golt1a, Icosl, Trpv6,
Grk2, Snai2, Cdc42ep1, Rab11fip1, Rapgef5, Rnf39, Dapk1, Itgb8, Mt3, Eps8l2, Slc4a4, Arhgap39, Ralgps1, Rrbp1, Ptprh, Rab11fip4, Zfyve27, Gipr, Inf2, Ckmt1, Scn2a, Slco1a4, Flrt3, Hook1, Mdk,
Sack1h, Paqr4, Gpr143, 2810459M11Rik, Prss8, Grin2b, Grb7, Cldn11, Tmem176b, Aatk, Duoxa1, Mal2, Ptk7, Lxn, Arhgef16, Cnnm4, Tmc5, Cacng4, Gal3st1, Fam167a, Gramd2a, Lrrn4, Slc26a9, Pfkfb2, Ush1c,
Rhpn2, Sema3b, Tmc6, Cfb, Mst1r, Krt18, Smpd3, Upk3b, Lrrtm1, Ppfibp2, Pdia2, Duox1, Ca13, Epha10, Prob1, Abhd12b, Igsf9, Nr2f1, Cemip, Myo1d, Dscaml1, Erbb3, Mal, Cdk18, Baiap2l1,
Arhgef5
